positive regulation of vasculature development
Sus scrofa, Gene Ontology annotations

Any process that activates or increases the frequency, rate or extent of vasculature development.

Identifier: GO:1904018
Synonyms: up regulation of vasculature development; up-regulation of vasculature development; upregulation of vasculature development
Parent terms: is a positive regulation of developmental process; is a positive regulation of multicellular organismal process; is a regulation of vasculature development
Regulates: positively regulates vasculature development
Child terms with annotated genes: positive regulation of angiogenesis (87)
Aspect: biological process
Evidence codes: IEA electronic annotation

Genes annotated directly: involved in, IEA (4):
CXCL12, CXCR4, TGFB1, TGFBR1

Further genes annotated to more specific terms (87):
- RRAS (RAS related)
- NRP1 (neuropilin 1)
- PRKCA (protein kinase C alpha)
- CHI3L1 (chitinase 3 like 1)
- C3 (complement C3)
- ADM (adrenomedullin)
- TMIGD2 (transmembrane and immunoglobulin domain containing 2)
- FUT1 (fucosyltransferase 1 (H blood group))
- GDF2 (growth differentiation factor 2)
- EMC10 (ER membrane protein complex subunit 10)
- C5 (complement C5)
- CXCL8 (C-X-C motif chemokine ligand 8)
- SP1 (Sp1 transcription factor)
- ABL1 (ABL proto-oncogene 1, non-receptor tyrosine kinase)
- VEGFC (vascular endothelial growth factor C)
- PLCG1 (phospholipase C gamma 1)
- FGF18 (fibroblast growth factor 18)
- SIRT6 (sirtuin 6)
- MTDH (metadherin)
- XBP1 (X-box binding protein 1)
- AQP1 (aquaporin 1)
- HMOX1 (heme oxygenase 1)
- CCL11 (chemokine (C-C motif) ligand 11)
- HYAL1 (hyaluronidase 1)
- PTGIS (prostaglandin I2 synthase)
- HIF1A (hypoxia inducible factor 1 subunit alpha)
- C3AR1 (complement C3a receptor 1)
- FOXC2 (forkhead box C2)
- ANGPT4 (angiopoietin 4)
- PAK4 (p21 (RAC1) activated kinase 4)
- TEK (TEK receptor tyrosine kinase)
- SFRP2 (secreted frizzled related protein 2)
- JMJD8 (jumonji domain containing 8)
- ANGPTL3 (angiopoietin like 3)
- WNT5A (Wnt family member 5A)
- HSPB1 (heat shock protein family B (small) member 1)
- F3 (coagulation factor III, tissue factor)
- ZNF304 (zinc finger protein 304)
- HK2 (hexokinase 2)
- HSPB6 (heat shock protein family B (small) member 6)
- PTK2B (protein tyrosine kinase 2 beta)
- IL1A (interleukin 1 alpha)
- JAK1 (Janus kinase 1)
- FGF1 (fibroblast growth factor 1)
- GREM1 (gremlin 1, DAN family BMP antagonist)
- TLR3 (toll like receptor 3)
- TGM2 (transglutaminase 2)
- GATA4 (GATA binding protein 4)
- BRCA1 (BRCA1 DNA repair associated)
- DLL1 (delta like canonical Notch ligand 1)
- CD34 (CD34 molecule)
- SPHK1 (sphingosine kinase 1)
- EMILIN1 (elastin microfibril interfacer 1)
- CYP1B1 (cytochrome P450 family 1 subfamily B member 1)
- EPHA1 (EPH receptor A1)
- SERPINE1 (serpin family E member 1)
- FLT1 (fms related receptor tyrosine kinase 1)
- EMILIN2 (elastin microfibril interfacer 2)
- CTNNB1 (catenin beta 1)
- HIPK2 (homeodomain interacting protein kinase 2)
- IL10 (interleukin 10)
- ETS1 (ETS proto-oncogene 1, transcription factor)
- GAB1 (GRB2 associated binding protein 1)
- TNN (tenascin N)
- EMP2 (epithelial membrane protein 2)
- ITGB1 (integrin subunit beta 1)
- ITGA5 (integrin subunit alpha 5)
- RAPGEF3 (Rap guanine nucleotide exchange factor 3)
- CD40 (CD40 molecule)
- JUP (junction plakoglobin)
- NODAL (nodal growth differentiation factor)
- AGGF1 (angiogenic factor with G-patch and FHA domains 1)
- CLIC3 (chloride intracellular channel 3)
- GATA6 (GATA binding protein 6)
- VEGFA (vascular endothelial growth factor A)
- TIE1 (tyrosine kinase with immunoglobulin like and EGF like domains 1)
- PKM (pyruvate kinase M1/2)
- MDK (midkine)
- C5AR1 (complement C5a receptor 1)
- PRKD2 (protein kinase D2)
- ISL1 (ISL LIM homeobox 1)
- AKT3 (AKT serine/threonine kinase 3)
- WNK1 (WNK lysine deficient protein kinase 1)
- APLNR (apelin receptor)
- THBS1 (thrombospondin 1)
- NINJ1 (ninjurin 1)
- KDR (kinase insert domain receptor)
